C10orf47
Homo sapiens, Enrichr library BioPlex 2017

Set type: proteins that physically interact with the named protein or belong to its complex
Resource: http://bioplex.hms.harvard.edu/

Genes (28):
- IPO4 (importin 4)
- PDCD10 (programmed cell death 10)
- GNPAT (glyceronephosphate O-acyltransferase)
- MTHFD2L (methylenetetrahydrofolate dehydrogenase (NADP+ dependent) 2 like)
- TYK2 (tyrosine kinase 2)
- GTPBP2 (GTP binding protein 2)
- DHPS (deoxyhypusine synthase)
- PHF1 (PHD finger protein 1)
- CDKN2C (cyclin dependent kinase inhibitor 2C)
- SNX27 (sorting nexin 27)
- BCAT1 (branched chain amino acid transaminase 1)
- CLIC1 (CLIC family member 1)
- OBSL1 (obscurin like cytoskeletal adaptor 1)
- STK24 (serine/threonine kinase 24)
- STK26 (serine/threonine kinase 26)
- ITFG2 (integrin alpha FG-GAP repeat containing 2)
- INPP5K (inositol polyphosphate-5-phosphatase K)
- RDH13 (retinol dehydrogenase 13)
- CTU2 (cytosolic thiouridylase subunit 2)
- GRPEL1 (GrpE like 1, mitochondrial)
- VWA8 (von Willebrand factor A domain containing 8)
- NELFA (negative elongation factor complex member A)
- SLC25A43 (solute carrier family 25 member 43)
- CSNK1G3 (casein kinase 1 gamma 3)
- STK25 (serine/threonine kinase 25)
- ANK3 (ankyrin 3)
- TYMS (thymidylate synthetase)
- KPTN (kaptin, actin binding protein)
